B cells memory
Mus musculus, PanglaoDB

Organ: Immune system
Germ layer: Mesoderm

Canonical markers (57):
Fcgr2b Tnfrsf17 Tmem156 Cd38 Cd79b Frk Cd79a Ly86 Zbtb32 Ltb Sit1 Cd180 Adam28 Cd27 Pax5 Traf4 P2rx5 Sik1 Vpreb3 Ptprc Cd72 Il7 Stap1 Irf8 Bank1
Cd37 Ms4a1 Bach2 Rasgrp2 Ighm Cd22 Igkc Ptprcap Cd19 Nmbr Ralgps2 Cd86 Slc12a1 Aim2 Spib Cd69 Nt5e Cxcr5 Hhex Dennd5b Sp140 Cd84 Gng7 Ccr6 Alox5
Cd80 Mbl2 Cr2 Ighd Blk Pnoc Tnfrsf13b
